PMC2925029__F3
Homo sapiens, Harmonizome dataset PFOCR Pathway Figure Associations 2023

The IFN-λ receptor signaling pathway (Pathway Figure Optical Character Recognition, )

Study: PMC2925029
Link: https://pfocr.wikipathways.org/figures/PMC2925029__F3.html
Set type: pathway

Genes (13):
IFNAR1, IFNAR2, IFNE, IFNK, IRF1, IRF7, IRF9, JAK1, JAK2, MX1, STAT1, STAT2, TYK2
